Gene list: Ahumada Del Castillo syndrome
Species: Homo sapiens
Database: Enrichr library Rare Diseases AutoRIF ARCHS4 Predictions
Set type: genes associated with a disease
Resource: https://amp.pharm.mssm.edu/geneshot/

Genes (200):
DENND1C, OTC, GLYATL1, RPS7P14, TMC8, CD6, SHMT1, ANXA2R, ALB, ARHGAP25, TRABD, CYP2C18, LDLRAP1, IL32, PSME1, CD28, ANTXRLP1, CD247, ACSM2B, PFN1, RNF166, CORO1B, NHERF1, GIMAP4, STXBP2,
RP11-407N17.3, PCED1B, ST14, RPL17P49, TAGLN2, RPS12P2, PPP1CA, MAT1A, SSH3, BHMT, CD5, SEPTIN1, IL2RG, SLC22A1, ARHGAP45, LIMD2, RGL4, AKNA, SEPHS2, DEXI, GBP7, SLC22A7, ACAA1, SLC28A1, CYP8B1,
VCX3A, HLA-B, RP11-188I24.1, HDAC1, RP11-568J23.1, EHHADH, ARHGAP4, ARHGDIB, ANGPTL3, RNF167, PPP6R1, PLGLB2, TMBIM6, CYP4F2, LEF1, RASSF5, P2RY8, TMPRSS6, UGT2B4, CYP2A7, CDC42SE1, UGT1A4, ITIH4, CYP2A6, ACSM5,
SRD5A2, KB-1582A10.1, LSP1, HABP2, TRBC1, CCND3, ARPC2, KNG1, RHOF, VAMP8, B2M, CPB2, SIGIRR, F13B, A1CF, HCLS1, AC007969.5, ACSM2A, NR1I2, P2RX2, FCMR, F9, CD53, ABHD14B, APOC4-APOC2,
ZNF812P, DEF6, RPL5P22, ABCG8, NAT2, PXMP4, PTPRCAP, APOC3, SIPA1, VIPR1, SRPRA, SERPINA4, SH3BGRL3, ARHGEF1, BAAT, SUN2, GIMAP6, PITPNM2, EML3, CSK, CYP2C9, LIME1, GIMAP7, HLA-A, IL16,
ARRDC1, GSTK1, CD3E, C1RL, PSD4, TRAF3IP3, HLA-E, RPL8P2, GMFG, TLCD4-RWDD3, VCX, TRADD, ESYT1, TDO2, FYB1, CD52, WIPF1, CORO1A, C16orf54, SLCO1B1, HAO1, UGT1A9, HSD17B11, RP4-777O23.3, HGD,
RAB1B, SLC46A3, GRK2, SASH3, ALDH3B2, RBP5, PLG, ZAP70, TMC6, ARHGAP30, GPSM3, GIMAP5, PAH, TRBC2, BHMT2, ITGAL, TRAC, MYD88, TRBJ1-6, ACAP1, RPS6KA1, IKBKE, ACOT12, UNC13D, AP1G2,
AKR1C4, RASAL3, PRKCH, CFAP73, UGT2B15, RAC2, SLC2A2, RASGRP2, CD7, HRG, ARPC1B, PSMB9, TBC1D10C, SELPLG, DGKA, SERPINC1, UCP2, PLA2G12B, ENTPD5, BLOC1S4, NLRC5, GIMAP8, ALDH4A1, ATP2A3, IKZF1
